Transcription factor: HDAC1 (histone deacetylase 1)
Species: Homo sapiens
Database: TransmiR v3, ChIP-seq

Level 1: binding at a predicted promoter (387):
hsa-mir-5189, hsa-mir-4520-2, hsa-mir-4492, hsa-mir-1205, hsa-mir-487b, hsa-mir-9899, hsa-mir-885, hsa-mir-4671, hsa-mir-12121, hsa-mir-3915, hsa-mir-3978, hsa-mir-6773, hsa-mir-483, hsa-mir-190a, hsa-mir-12127, hsa-mir-4314, hsa-mir-4746, hsa-mir-5087, hsa-mir-6796, hsa-mir-6529, hsa-mir-4801, hsa-mir-10399, hsa-mir-551b, hsa-mir-10396a, hsa-mir-200c,
hsa-mir-5004, hsa-mir-3155a, hsa-mir-544a, hsa-mir-129-2, hsa-mir-4322, hsa-mir-10522, hsa-mir-133a-2, hsa-mir-6724-3, hsa-mir-3185, hsa-mir-1843, hsa-mir-618, hsa-mir-4802, hsa-mir-4785, hsa-mir-132, hsa-mir-4669, hsa-mir-1185-1, hsa-mir-4758, hsa-mir-10397, hsa-mir-3928, hsa-mir-3155b, hsa-mir-650, hsa-mir-3176, hsa-mir-3182, hsa-mir-3650, hsa-mir-7845,
hsa-mir-6500, hsa-mir-6883, hsa-let-7a-2, hsa-mir-3180-1, hsa-mir-1538, hsa-mir-3154, hsa-mir-15a, hsa-mir-6084, hsa-mir-10395, hsa-mir-4320, hsa-mir-12118, hsa-mir-151a, hsa-mir-8078, hsa-mir-422a, hsa-mir-96, hsa-mir-6127, hsa-mir-9-1, hsa-mir-4505, hsa-mir-3661, hsa-mir-3678, hsa-mir-4732, hsa-mir-11401, hsa-mir-4421, hsa-mir-183, hsa-mir-608,
hsa-mir-29b-2, hsa-mir-5692c-2, hsa-mir-10394, hsa-mir-3190, hsa-let-7b, hsa-mir-3133, hsa-mir-5693, hsa-mir-6736, hsa-mir-6764, hsa-mir-639, hsa-mir-6863, hsa-mir-4638, hsa-mir-548am, hsa-mir-601, hsa-mir-3150b, hsa-mir-3180-4, hsa-mir-1225, hsa-mir-4513, hsa-mir-141, hsa-mir-7112, hsa-mir-34a, hsa-mir-3649, hsa-mir-4767, hsa-mir-3124, hsa-mir-3184,
hsa-mir-8058, hsa-mir-27b, hsa-mir-4678, hsa-mir-125b-1, hsa-mir-6716, hsa-mir-3913-1, hsa-mir-4521, hsa-mir-497, hsa-mir-1470, hsa-mir-2682, hsa-mir-4674, hsa-mir-153-2, hsa-mir-182, hsa-mir-548z, hsa-mir-7850, hsa-mir-4734, hsa-mir-1234, hsa-mir-6081, hsa-mir-595, hsa-mir-4488, hsa-mir-486-1, hsa-mir-4531, hsa-mir-339, hsa-mir-4317, hsa-mir-1301,
hsa-mir-3179-3, hsa-mir-1972-2, hsa-mir-24-1, hsa-mir-23b, hsa-mir-4688, hsa-mir-29c, hsa-mir-4484, hsa-mir-4697, hsa-mir-4464, hsa-mir-4514, hsa-mir-3186, hsa-mir-1273h, hsa-mir-1184-1, hsa-mir-4522, hsa-mir-3158-2, hsa-mir-6757, hsa-mir-12128, hsa-mir-8089, hsa-mir-1286, hsa-mir-3134, hsa-mir-649, hsa-mir-1302-2, hsa-mir-12126, hsa-mir-7-3, hsa-mir-4728,
hsa-mir-144, hsa-mir-3178, hsa-mir-6740, hsa-mir-9903, hsa-mir-5707, hsa-mir-4793, hsa-mir-663a, hsa-mir-548aa-2, hsa-mir-5690, hsa-mir-10396b, hsa-mir-4635, hsa-mir-199b, hsa-mir-5584, hsa-mir-130a, hsa-mir-3180-3, hsa-mir-661, hsa-mir-1282, hsa-mir-4301, hsa-mir-6763, hsa-mir-10523, hsa-mir-7-2, hsa-mir-3180-2, hsa-mir-3613, hsa-mir-4716, hsa-mir-539,
hsa-mir-6080, hsa-mir-153-1, hsa-mir-449a, hsa-mir-4287, hsa-mir-6724-1, hsa-mir-4754, hsa-mir-1587, hsa-mir-4420, hsa-mir-12120, hsa-mir-5684, hsa-mir-4496, hsa-mir-4323, hsa-mir-8065, hsa-mir-200b, hsa-mir-657, hsa-mir-4312, hsa-mir-12136, hsa-mir-5093, hsa-mir-219a-1, hsa-mir-4525, hsa-mir-10401, hsa-mir-4759, hsa-mir-10400, hsa-mir-651, hsa-mir-670,
hsa-mir-718, hsa-mir-1179, hsa-mir-3714, hsa-mir-7152, hsa-mir-548ak, hsa-mir-3183, hsa-mir-3666, hsa-mir-7844, hsa-mir-3191, hsa-let-7a-3, hsa-mir-508, hsa-mir-6090, hsa-mir-3919, hsa-mir-12115, hsa-mir-6089-1, hsa-mir-3667, hsa-mir-8064, hsa-mir-7150, hsa-mir-4763, hsa-mir-6131, hsa-mir-335, hsa-mir-7973-2, hsa-mir-12130, hsa-mir-548aq, hsa-mir-3921,
hsa-mir-7114, hsa-mir-6073, hsa-mir-4486, hsa-mir-4260, hsa-mir-3648-2, hsa-mir-193a, hsa-mir-1249, hsa-mir-3195, hsa-mir-6881, hsa-mir-429, hsa-mir-3188, hsa-mir-6872, hsa-mir-759, hsa-mir-4787, hsa-mir-208b, hsa-mir-4761, hsa-mir-2054, hsa-mir-3913-2, hsa-mir-128-2, hsa-mir-10398, hsa-mir-889, hsa-mir-3199-1, hsa-mir-12135, hsa-mir-12122, hsa-mir-8076,
hsa-mir-3202-1, hsa-mir-12132, hsa-mir-3908, hsa-mir-6744, hsa-mir-615, hsa-mir-4722, hsa-mir-100, hsa-mir-4425, hsa-mir-7705, hsa-mir-9-3, hsa-mir-5700, hsa-mir-5587, hsa-mir-6886, hsa-mir-4304, hsa-mir-575, hsa-mir-7978, hsa-mir-6511a-2, hsa-mir-563, hsa-mir-10526, hsa-mir-3127, hsa-mir-195, hsa-mir-6770-2, hsa-mir-652, hsa-mir-6129, hsa-mir-5703,
hsa-mir-4783, hsa-mir-4540, hsa-mir-6077, hsa-mir-149, hsa-mir-1271, hsa-mir-342, hsa-mir-4476, hsa-mir-1185-2, hsa-mir-5571, hsa-mir-212, hsa-mir-9986, hsa-mir-12129, hsa-mir-4632, hsa-mir-1972-1, hsa-mir-548o, hsa-mir-5192, hsa-mir-4672, hsa-mir-3972, hsa-mir-6730, hsa-mir-365a, hsa-mir-548f-5, hsa-mir-16-1, hsa-mir-10393, hsa-mir-5696, hsa-mir-1250,
hsa-mir-12114, hsa-mir-4747, hsa-mir-5188, hsa-mir-5698, hsa-mir-4712, hsa-mir-548h-5, hsa-mir-3975, hsa-mir-137, hsa-mir-3616, hsa-mir-378a, hsa-mir-9718, hsa-mir-561, hsa-mir-579, hsa-mir-3143, hsa-mir-200a, hsa-mir-6880, hsa-mir-1302-9, hsa-mir-617, hsa-mir-1302-3, hsa-mir-3194, hsa-mir-6071, hsa-mir-1302-1, hsa-mir-381, hsa-mir-3180-5, hsa-mir-12133,
hsa-mir-568, hsa-mir-33b, hsa-mir-320b-1, hsa-mir-492, hsa-mir-455, hsa-mir-3619, hsa-mir-6724-4, hsa-mir-6859-2, hsa-mir-4530, hsa-mir-6724-2, hsa-mir-4660, hsa-mir-6753, hsa-mir-4446, hsa-mir-206, hsa-mir-548ag-2, hsa-mir-12119, hsa-mir-146b, hsa-mir-4256, hsa-mir-1270, hsa-mir-4683, hsa-mir-193b, hsa-mir-451a, hsa-mir-4310, hsa-mir-3648-1, hsa-mir-4477a,
hsa-mir-4676, hsa-mir-10392, hsa-mir-9851, hsa-mir-330, hsa-mir-4437, hsa-mir-551a, hsa-mir-655, hsa-mir-548au, hsa-mir-3686, hsa-mir-338, hsa-mir-126, hsa-mir-4664, hsa-mir-197, hsa-mir-4737, hsa-mir-6860, hsa-mir-9898, hsa-mir-6777, hsa-mir-8083, hsa-mir-449b, hsa-mir-1206, hsa-mir-3174, hsa-mir-1-1, hsa-mir-1469, hsa-mir-5704, hsa-mir-6821,
hsa-mir-1207, hsa-mir-4442, hsa-mir-152, hsa-mir-449c, hsa-mir-4516, hsa-mir-1302-10, hsa-mir-4316, hsa-mir-3675, hsa-mir-7846, hsa-mir-4757, hsa-mir-139, hsa-mir-3179-2

Level 2: binding at a promoter supported by high-throughput data (733):
hsa-let-7a-1, hsa-let-7c, hsa-let-7d, hsa-let-7e, hsa-let-7f-1, hsa-let-7f-2, hsa-let-7g, hsa-let-7i, hsa-mir-101-1, hsa-mir-101-2, hsa-mir-103a-1, hsa-mir-103a-2, hsa-mir-106b, hsa-mir-107, hsa-mir-1178, hsa-mir-1180, hsa-mir-1181, hsa-mir-1182, hsa-mir-1183, hsa-mir-1199, hsa-mir-1200, hsa-mir-1203, hsa-mir-1204, hsa-mir-1224, hsa-mir-1226,
hsa-mir-1227, hsa-mir-1229, hsa-mir-1233-1, hsa-mir-1233-2, hsa-mir-1236, hsa-mir-1237, hsa-mir-1238, hsa-mir-1243, hsa-mir-1244-1, hsa-mir-1248, hsa-mir-1253, hsa-mir-1254-1, hsa-mir-1255a, hsa-mir-1255b-2, hsa-mir-1256, hsa-mir-1258, hsa-mir-125a, hsa-mir-125b-2, hsa-mir-1266, hsa-mir-1268b, hsa-mir-1273c, hsa-mir-1273d, hsa-mir-1273f, hsa-mir-1273g, hsa-mir-1276,
hsa-mir-1277, hsa-mir-1278, hsa-mir-128-1, hsa-mir-1281, hsa-mir-1284, hsa-mir-1285-1, hsa-mir-1287, hsa-mir-1288, hsa-mir-1289-1, hsa-mir-1290, hsa-mir-1291, hsa-mir-1292, hsa-mir-1294, hsa-mir-1296, hsa-mir-1302-11, hsa-mir-1302-4, hsa-mir-1303, hsa-mir-1304, hsa-mir-1306, hsa-mir-1307, hsa-mir-130b, hsa-mir-1322, hsa-mir-1343, hsa-mir-140, hsa-mir-142,
hsa-mir-146a, hsa-mir-147b, hsa-mir-148b, hsa-mir-150, hsa-mir-1537, hsa-mir-1539, hsa-mir-155, hsa-mir-15b, hsa-mir-16-2, hsa-mir-17, hsa-mir-1825, hsa-mir-185, hsa-mir-186, hsa-mir-188, hsa-mir-18a, hsa-mir-1908, hsa-mir-1909, hsa-mir-191, hsa-mir-1913, hsa-mir-1914, hsa-mir-1915, hsa-mir-192, hsa-mir-194-1, hsa-mir-194-2, hsa-mir-196a-1,
hsa-mir-1976, hsa-mir-198, hsa-mir-199a-2, hsa-mir-19a, hsa-mir-19b-1, hsa-mir-20a, hsa-mir-21, hsa-mir-210, hsa-mir-2110, hsa-mir-2116, hsa-mir-214, hsa-mir-215, hsa-mir-218-2, hsa-mir-22, hsa-mir-2276, hsa-mir-2277, hsa-mir-2278, hsa-mir-2355, hsa-mir-23a, hsa-mir-24-2, hsa-mir-2467, hsa-mir-25, hsa-mir-26a-2, hsa-mir-26b, hsa-mir-27a,
hsa-mir-28, hsa-mir-2861, hsa-mir-2909, hsa-mir-301a, hsa-mir-301b, hsa-mir-3064, hsa-mir-30a, hsa-mir-30b, hsa-mir-30c-1, hsa-mir-30c-2, hsa-mir-30d, hsa-mir-30e, hsa-mir-3115, hsa-mir-3116-1, hsa-mir-3120, hsa-mir-3121, hsa-mir-3122, hsa-mir-3125, hsa-mir-3126, hsa-mir-3128, hsa-mir-3130-2, hsa-mir-3132, hsa-mir-3135a, hsa-mir-3136, hsa-mir-3137,
hsa-mir-3138, hsa-mir-3139, hsa-mir-3140, hsa-mir-3142, hsa-mir-3146, hsa-mir-3150a, hsa-mir-3153, hsa-mir-3157, hsa-mir-3158-1, hsa-mir-3160-1, hsa-mir-3161, hsa-mir-3162, hsa-mir-3163, hsa-mir-3164, hsa-mir-3165, hsa-mir-3170, hsa-mir-3173, hsa-mir-3175, hsa-mir-3177, hsa-mir-3179-1, hsa-mir-3179-4, hsa-mir-3181, hsa-mir-3189, hsa-mir-3192, hsa-mir-3193,
hsa-mir-3197, hsa-mir-3198-1, hsa-mir-3198-2, hsa-mir-3199-2, hsa-mir-32, hsa-mir-3200, hsa-mir-320a, hsa-mir-320b-2, hsa-mir-324, hsa-mir-326, hsa-mir-33a, hsa-mir-340, hsa-mir-345, hsa-mir-3605, hsa-mir-3607, hsa-mir-3609, hsa-mir-361, hsa-mir-3610, hsa-mir-3611, hsa-mir-3614, hsa-mir-3615, hsa-mir-3618, hsa-mir-362, hsa-mir-3620, hsa-mir-3621,
hsa-mir-3646, hsa-mir-3651, hsa-mir-3652, hsa-mir-3653, hsa-mir-3654, hsa-mir-3655, hsa-mir-3656, hsa-mir-3657, hsa-mir-3658, hsa-mir-3659, hsa-mir-3662, hsa-mir-3671, hsa-mir-3677, hsa-mir-3679, hsa-mir-3680-1, hsa-mir-3680-2, hsa-mir-3682, hsa-mir-3684, hsa-mir-3688-2, hsa-mir-3691, hsa-mir-3692, hsa-mir-375, hsa-mir-378d-2, hsa-mir-378e, hsa-mir-378j,
hsa-mir-3909, hsa-mir-3912, hsa-mir-3916, hsa-mir-3917, hsa-mir-3922, hsa-mir-3926-1, hsa-mir-3936, hsa-mir-3939, hsa-mir-3940, hsa-mir-3941, hsa-mir-3942, hsa-mir-3944, hsa-mir-3960, hsa-mir-3973, hsa-mir-423, hsa-mir-425, hsa-mir-4257, hsa-mir-4258, hsa-mir-4263, hsa-mir-4281, hsa-mir-4285, hsa-mir-4292, hsa-mir-4295, hsa-mir-4306, hsa-mir-4308,
hsa-mir-4315-1, hsa-mir-4315-2, hsa-mir-4326, hsa-mir-4422, hsa-mir-4423, hsa-mir-4424, hsa-mir-4434, hsa-mir-4436b-1, hsa-mir-4438, hsa-mir-4439, hsa-mir-4440, hsa-mir-4441, hsa-mir-4444-1, hsa-mir-4445, hsa-mir-4448, hsa-mir-4449, hsa-mir-4451, hsa-mir-4452, hsa-mir-4453, hsa-mir-4458, hsa-mir-4459, hsa-mir-4461, hsa-mir-4467, hsa-mir-4469, hsa-mir-4470,
hsa-mir-4473, hsa-mir-4474, hsa-mir-4479, hsa-mir-4480, hsa-mir-4482, hsa-mir-4485, hsa-mir-4498, hsa-mir-4499, hsa-mir-4500, hsa-mir-4503, hsa-mir-4504, hsa-mir-4506, hsa-mir-4511, hsa-mir-4512, hsa-mir-4515, hsa-mir-4517, hsa-mir-4518, hsa-mir-4519, hsa-mir-4520-1, hsa-mir-4523, hsa-mir-4526, hsa-mir-4534, hsa-mir-454, hsa-mir-4633, hsa-mir-4634,
hsa-mir-4637, hsa-mir-4639, hsa-mir-4641, hsa-mir-4642, hsa-mir-4644, hsa-mir-4646, hsa-mir-4647, hsa-mir-4648, hsa-mir-4651, hsa-mir-4653, hsa-mir-4654, hsa-mir-4655, hsa-mir-4657, hsa-mir-4658, hsa-mir-4659a, hsa-mir-4663, hsa-mir-4665, hsa-mir-4666a, hsa-mir-4667, hsa-mir-4668, hsa-mir-4673, hsa-mir-4677, hsa-mir-4680, hsa-mir-4684, hsa-mir-4685,
hsa-mir-4687, hsa-mir-4690, hsa-mir-4691, hsa-mir-4695, hsa-mir-4696, hsa-mir-4698, hsa-mir-4700, hsa-mir-4706, hsa-mir-4707, hsa-mir-4709, hsa-mir-4714, hsa-mir-4720, hsa-mir-4721, hsa-mir-4723, hsa-mir-4724, hsa-mir-4726, hsa-mir-4727, hsa-mir-4729, hsa-mir-4730, hsa-mir-4733, hsa-mir-4738, hsa-mir-4741, hsa-mir-4742, hsa-mir-4744, hsa-mir-4745,
hsa-mir-4748, hsa-mir-4749, hsa-mir-4750, hsa-mir-4751, hsa-mir-4753, hsa-mir-4755, hsa-mir-4756, hsa-mir-4762, hsa-mir-4765, hsa-mir-4766, hsa-mir-4771-2, hsa-mir-4774, hsa-mir-4775, hsa-mir-4777, hsa-mir-4779, hsa-mir-4781, hsa-mir-4782, hsa-mir-4784, hsa-mir-4786, hsa-mir-4795, hsa-mir-4796, hsa-mir-4797, hsa-mir-4799, hsa-mir-4800, hsa-mir-4803,
hsa-mir-4804, hsa-mir-484, hsa-mir-489, hsa-mir-491, hsa-mir-4999, hsa-mir-499a, hsa-mir-5000, hsa-mir-5001, hsa-mir-5003, hsa-mir-5006, hsa-mir-5008, hsa-mir-5009, hsa-mir-500a, hsa-mir-500b, hsa-mir-501, hsa-mir-5010, hsa-mir-502, hsa-mir-5047, hsa-mir-505, hsa-mir-5088, hsa-mir-5089, hsa-mir-5090, hsa-mir-5091, hsa-mir-5092, hsa-mir-5094,
hsa-mir-5095, hsa-mir-5096, hsa-mir-5187, hsa-mir-5190, hsa-mir-5194, hsa-mir-532, hsa-mir-544b, hsa-mir-548a-3, hsa-mir-548ac, hsa-mir-548al, hsa-mir-548ao, hsa-mir-548ar, hsa-mir-548at, hsa-mir-548aw, hsa-mir-548ax, hsa-mir-548bb, hsa-mir-548c, hsa-mir-548d-1, hsa-mir-548e, hsa-mir-548f-3, hsa-mir-548h-1, hsa-mir-548h-3, hsa-mir-548j, hsa-mir-548k, hsa-mir-548l,
hsa-mir-548n, hsa-mir-548o-2, hsa-mir-548p, hsa-mir-548s, hsa-mir-548t, hsa-mir-548u, hsa-mir-548v, hsa-mir-550a-1, hsa-mir-550a-2, hsa-mir-550a-3, hsa-mir-553, hsa-mir-554, hsa-mir-555, hsa-mir-556, hsa-mir-558, hsa-mir-5581, hsa-mir-5582, hsa-mir-5585, hsa-mir-5586, hsa-mir-5588, hsa-mir-559, hsa-mir-562, hsa-mir-564, hsa-mir-566, hsa-mir-5682,
hsa-mir-5687, hsa-mir-5688, hsa-mir-569, hsa-mir-5692b, hsa-mir-5695, hsa-mir-5697, hsa-mir-5699, hsa-mir-5706, hsa-mir-571, hsa-mir-574, hsa-mir-576, hsa-mir-577, hsa-mir-578, hsa-mir-5787, hsa-mir-580, hsa-mir-581, hsa-mir-582, hsa-mir-583, hsa-mir-585, hsa-mir-586, hsa-mir-588, hsa-mir-589, hsa-mir-590, hsa-mir-591, hsa-mir-593,
hsa-mir-597, hsa-mir-598, hsa-mir-600, hsa-mir-603, hsa-mir-604, hsa-mir-607, hsa-mir-6070, hsa-mir-6075, hsa-mir-6079, hsa-mir-609, hsa-mir-611, hsa-mir-6124, hsa-mir-6125, hsa-mir-613, hsa-mir-6132, hsa-mir-6133, hsa-mir-614, hsa-mir-616, hsa-mir-619, hsa-mir-620, hsa-mir-621, hsa-mir-623, hsa-mir-624, hsa-mir-625, hsa-mir-626,
hsa-mir-627, hsa-mir-628, hsa-mir-629, hsa-mir-630, hsa-mir-632, hsa-mir-634, hsa-mir-635, hsa-mir-636, hsa-mir-637, hsa-mir-638, hsa-mir-640, hsa-mir-641, hsa-mir-643, hsa-mir-644a, hsa-mir-647, hsa-mir-648, hsa-mir-6501, hsa-mir-6504, hsa-mir-6505, hsa-mir-6506, hsa-mir-6508, hsa-mir-6509, hsa-mir-6511a-1, hsa-mir-6511b-1, hsa-mir-6511b-2,
hsa-mir-6512, hsa-mir-6513, hsa-mir-6514, hsa-mir-6515, hsa-mir-6516, hsa-mir-653, hsa-mir-658, hsa-mir-659, hsa-mir-660, hsa-mir-664a, hsa-mir-664b, hsa-mir-671, hsa-mir-6717, hsa-mir-6719, hsa-mir-6721, hsa-mir-6726, hsa-mir-6727, hsa-mir-6728, hsa-mir-6729, hsa-mir-6731, hsa-mir-6732, hsa-mir-6733, hsa-mir-6734, hsa-mir-6735, hsa-mir-6737,
hsa-mir-6738, hsa-mir-6739, hsa-mir-6741, hsa-mir-6742, hsa-mir-6743, hsa-mir-6745, hsa-mir-6746, hsa-mir-6747, hsa-mir-6748, hsa-mir-6749, hsa-mir-6750, hsa-mir-6751, hsa-mir-6752, hsa-mir-6754, hsa-mir-6755, hsa-mir-6758, hsa-mir-6759, hsa-mir-6762, hsa-mir-6766, hsa-mir-6767, hsa-mir-6768, hsa-mir-6769a, hsa-mir-6770-1, hsa-mir-6770-3, hsa-mir-6772,
hsa-mir-6774, hsa-mir-6775, hsa-mir-6776, hsa-mir-6778, hsa-mir-6779, hsa-mir-6780a, hsa-mir-6780b, hsa-mir-6781, hsa-mir-6782, hsa-mir-6783, hsa-mir-6784, hsa-mir-6785, hsa-mir-6786, hsa-mir-6787, hsa-mir-6789, hsa-mir-6790, hsa-mir-6791, hsa-mir-6793, hsa-mir-6797, hsa-mir-6798, hsa-mir-6799, hsa-mir-6800, hsa-mir-6801, hsa-mir-6802, hsa-mir-6803,
hsa-mir-6804, hsa-mir-6805, hsa-mir-6806, hsa-mir-6807, hsa-mir-6808, hsa-mir-6809, hsa-mir-6810, hsa-mir-6811, hsa-mir-6812, hsa-mir-6813, hsa-mir-6816, hsa-mir-6817, hsa-mir-6818, hsa-mir-6819, hsa-mir-6820, hsa-mir-6822, hsa-mir-6823, hsa-mir-6824, hsa-mir-6825, hsa-mir-6826, hsa-mir-6827, hsa-mir-6829, hsa-mir-6831, hsa-mir-6832, hsa-mir-6833,
hsa-mir-6834, hsa-mir-6835, hsa-mir-6836, hsa-mir-6837, hsa-mir-6838, hsa-mir-6839, hsa-mir-6840, hsa-mir-6841, hsa-mir-6842, hsa-mir-6843, hsa-mir-6844, hsa-mir-6845, hsa-mir-6847, hsa-mir-6848, hsa-mir-6849, hsa-mir-6850, hsa-mir-6851, hsa-mir-6852, hsa-mir-6853, hsa-mir-6854, hsa-mir-6855, hsa-mir-6856, hsa-mir-6857, hsa-mir-6859-1, hsa-mir-6859-3,
hsa-mir-6861, hsa-mir-6862-1, hsa-mir-6862-2, hsa-mir-6864, hsa-mir-6865, hsa-mir-6866, hsa-mir-6868, hsa-mir-6869, hsa-mir-6871, hsa-mir-6873, hsa-mir-6874, hsa-mir-6875, hsa-mir-6876, hsa-mir-6877, hsa-mir-6878, hsa-mir-6879, hsa-mir-6882, hsa-mir-6884, hsa-mir-6885, hsa-mir-6889, hsa-mir-6890, hsa-mir-6891, hsa-mir-6892, hsa-mir-6893, hsa-mir-6894,
hsa-mir-6895, hsa-mir-7-1, hsa-mir-7106, hsa-mir-7107, hsa-mir-7108, hsa-mir-7109, hsa-mir-7110, hsa-mir-7111, hsa-mir-7113, hsa-mir-7161, hsa-mir-760, hsa-mir-761, hsa-mir-762, hsa-mir-766, hsa-mir-769, hsa-mir-7703, hsa-mir-7706, hsa-mir-7843, hsa-mir-7848, hsa-mir-7851, hsa-mir-7854, hsa-mir-7855, hsa-mir-7856, hsa-mir-7974, hsa-mir-7976,
hsa-mir-8055, hsa-mir-8057, hsa-mir-8063, hsa-mir-8066, hsa-mir-8072, hsa-mir-8073, hsa-mir-8075, hsa-mir-8077, hsa-mir-8082, hsa-mir-8085, hsa-mir-8086, hsa-mir-877, hsa-mir-921, hsa-mir-922, hsa-mir-92a-1, hsa-mir-92b, hsa-mir-93, hsa-mir-933, hsa-mir-937, hsa-mir-938, hsa-mir-939, hsa-mir-940, hsa-mir-941-1, hsa-mir-941-2, hsa-mir-941-3,
hsa-mir-941-4, hsa-mir-941-5, hsa-mir-942, hsa-mir-943, hsa-mir-95, hsa-mir-98, hsa-mir-99a, hsa-mir-99b
